# SDHA

Organism: Homo sapiens
Source: miEAA, NPInter mature

microRNAs (23):
hsa-miR-759, hsa-miR-23a-3p, hsa-miR-298, hsa-miR-221-3p, hsa-miR-320a-3p, hsa-miR-1260b, hsa-miR-192-3p, hsa-miR-4275, hsa-miR-556-3p, hsa-miR-4320, hsa-miR-23b-3p, hsa-miR-197-3p, hsa-miR-1248, hsa-miR-760, hsa-miR-320b, hsa-miR-346, hsa-miR-2355-5p, hsa-miR-610, hsa-miR-140-3p, hsa-miR-320c, hsa-miR-19a-3p, hsa-miR-4287, hsa-miR-320d
